Organism: Homo sapiens
Source: Harmonizome dataset PFOCR Pathway Figure Associations 2024
Set type: pathway
Association: protein-pathway associations extracted from figures in published literature
Measurement: association by literature curation

Genes (8):
COMT CYP17A1 CYP19A1 CYP1B1 CYP2B6 CYP2D6 CYP3A4 PGR

Gene list: PMC2998292__F1
Estrogen and Tamoxifen Metabolic Pathways depicted at the genomic level (Pathway Figure Optical Character Recognition, )
Study: PMC2998292
Link: https://pfocr.wikipathways.org/figures/PMC2998292__F1.html
